# Elongin complex (ELO)

Organism: Drosophila melanogaster
Source: FlyBase gene groups

Members (3):
- EloA (Elongin A)
- EloB (Elongin B)
- EloC (Elongin C)

Identifier: FBgg0001733
Parent terms: subgroup of Transcription elongation factor complexes (TEFC)
